# cellular response to sodium arsenite

Organism: Canis lupus familiaris
Source: Gene Ontology annotations
Aspect: biological process
Evidence codes: IEA electronic annotation; ISS sequence or structural similarity

Any process that results in a change in state or activity of a cell (in terms of movement, secretion, enzyme production, gene expression, etc.) as a result of a sodium arsenite stimulus.

Genes annotated directly (2):
- MAPK13 (mitogen-activated protein kinase 13): involved in, IEA
- DAXX (death domain associated protein): involved in, ISS; IEA

Identifier: GO:1903936
Parent terms: is a cellular response to arsenic-containing substance; is a cellular response to salt; is a response to sodium arsenite
